Organism: Homo sapiens
Source: Harmonizome dataset GO Biological Process Annotations 2023
Set type: biological process
Association: gene-biological process associations from curated gene annotations
Measurement: association by literature curation

Genes (26):
ANXA2, ATP6AP1, BMP2, CSF1, CSF1R, DCSTAMP, EFNA2, EPHA2, FARP2, FOXP1, GAB2, GLO1, GPR183, IGSF23, MAPK14, OCSTAMP, OSCAR, OSTM1, SBNO2, SLC4A2, SNX10, SRC, TNFRSF11A, TNFSF11, TREM2,
TYROBP

Gene set: osteoclast differentiation
The process in which a relatively unspecialized monocyte acquires the specialized features of an osteoclast. An osteoclast is a specialized phagocytic cell associated with the absorption and removal of the mineralized matrix of bone tissue. (Gene Ontology, GO_0030316)
Link: http://amigo.geneontology.org/amigo/term/GO_0030316
